Compounds and their targets, Probes & Drugs
Organism: Homo sapiens
Each line gives the genes, then the name.

MGLL (covalent); FAAH (covalent) -> PD135226
MGLL (covalent); FAAH (covalent) -> PD135228
MGLL (covalent); FAAH (covalent) -> PD135229
MGLL (covalent; biochemical pActivity 10.0) -> PD170384
MGLL (covalent; biochemical pActivity 10.15) -> PD170373
MGLL (covalent; biochemical pActivity 10.22); ABHD6 (biochemical pActivity 5.6) -> PD170387
MGLL (covalent; biochemical pActivity 10.3); ABHD6 (biochemical pActivity 5.6) -> PD170388
MGLL (covalent; biochemical pActivity 10.3); PLA2G7 (biochemical pActivity 6.48); ABHD6 (biochemical pActivity 5.85) -> PD170393
MGLL (covalent; biochemical pActivity 10.52); PLA2G7 (biochemical pActivity 6.24); ABHD6 (biochemical pActivity 6.54) -> PD170380
MGLL (covalent; biochemical pActivity 10.7); PLA2G7 (biochemical pActivity 5.0); ABHD6 (biochemical pActivity 5.3) -> PD170389
MGLL (covalent; biochemical pActivity 10.7); PLA2G7 (biochemical pActivity 5.0); ABHD6 (biochemical pActivity 5.52) -> PD170391
MGLL (covalent; biochemical pActivity 10.7); PLA2G7 (biochemical pActivity 5.3); ABHD6 (biochemical pActivity 6.72) -> PD170382
MGLL (covalent; biochemical pActivity 11.0) -> PD170395
MGLL (covalent; biochemical pActivity 11.0) -> PD170396
MGLL (covalent; biochemical pActivity 11.0); ABHD6 (biochemical pActivity 5.68) -> PD170372
MGLL (covalent; biochemical pActivity 11.0); ABHD6 (biochemical pActivity 6.25); PLA2G7 (biochemical pActivity 6.07) -> PD170397
MGLL (covalent; biochemical pActivity 11.0); ABHD6 (biochemical pActivity 7.04); PLA2G7 (biochemical pActivity 7.03) -> PD170374
MGLL (covalent; biochemical pActivity 4.02); FAAH (covalent) -> PD134894
MGLL (covalent; biochemical pActivity 4.16); FAAH (covalent) -> PD134891
MGLL (covalent; biochemical pActivity 4.88; cellular pActivity 4.88) -> PD170362
MGLL (covalent; biochemical pActivity 4.98); FAAH (covalent) -> PD135241
MGLL (covalent; biochemical pActivity 5.02); FAAH (covalent) -> BIS(DIBENZYLAMINETHIOCARBONYL)DISULFIDE
MGLL (covalent; biochemical pActivity 5.13); FAAH (covalent) -> PD134888
MGLL (covalent; biochemical pActivity 5.14); RTT109 (biochemical pActivity 5.1); FAAH (covalent) -> N-(4-Chlorophenyl)maleimide
MGLL (covalent; biochemical pActivity 5.16); FAAH (covalent) -> PD135112
MGLL (covalent; biochemical pActivity 5.16); FAAH (covalent) -> PD135245
MGLL (covalent; biochemical pActivity 5.18); FAAH (covalent) -> N-m-Methoxyphenylmaleimid
MGLL (covalent; biochemical pActivity 5.23); FAAH (covalent) -> PD135119
MGLL (covalent; biochemical pActivity 5.24); RTT109 (biochemical pActivity 5.06); FAAH (covalent) -> N-(4-Methoxyphenyl)maleimide
MGLL (covalent; biochemical pActivity 5.29); FAAH (covalent) -> N-p-Fluorophenylmaleimide
MGLL (covalent; biochemical pActivity 5.3); FAAH (covalent) -> PD135216
MGLL (covalent; biochemical pActivity 5.3); PHGDH (biochemical pActivity 4.65); FAAH (covalent) -> PD135239
MGLL (covalent; biochemical pActivity 5.33); FAAH (covalent) -> PD135121
MGLL (covalent; biochemical pActivity 5.35); FAAH (covalent) -> N-(2-Fluorphenyl)-maleimid
MGLL (covalent; biochemical pActivity 5.36); FAAH (covalent; biochemical pActivity 4.22) -> P-Iodo-N-phenylmaleimide
MGLL (covalent; biochemical pActivity 5.37); FAAH (covalent) -> PD135219
MGLL (covalent; biochemical pActivity 5.38); FAAH (covalent) -> N-(2-Chlorophenyl)maleimide
MGLL (covalent; biochemical pActivity 5.45); FAAH (covalent) -> PD135114
MGLL (covalent; biochemical pActivity 5.53); FAAH (covalent) -> N-o-Bromphenylmaleimide
MGLL (covalent; biochemical pActivity 5.54); FAAH (covalent) -> PD135117
